Organism: Rattus norvegicus
Source: SMPDB, Enrichment Map gene sets
Note: members projected from human orthologs

Genes (10):
Akr1c1, Akr1d1, Cyp11a1, Cyp11b2, Cyp11b3, Cyp17a1, Cyp21a1, Hsd11b1, Hsd11b2, Hsd3b1

Pathway: 3-beta-Hydroxysteroid Dehydrogenase Deficiency
Identifier: SMP0000718
